GNPTAB (Homo sapiens): relations recorded in curated interaction databases

GNPTAB interacts with AEN (IntAct/BioGRID) [PMID 25416956]; ANAPC15 (IntAct/BioGRID) [PMID 26496610]; APP (BioGRID) [PMID 21832049]; B3GALT2 (IntAct/BioGRID) [PMID 26186194, 28514442, 33961781]; C22orf42 (BioGRID) [PMID 33961781]; C5AR1 (BioGRID) [PMID 33961781]; CHST8 (BioGRID) [PMID 33961781]; DISC1 (IntAct/BioGRID) [PMID 17043677, 31413325]; DSCAM (IntAct) [PMID 35914814]; DSCR9 (IntAct) [PMID 35914814]; DSE (BioGRID) [PMID 33961781]; FAM3B (IntAct/BioGRID) [PMID 28514442]; FAM90A1 (IntAct/BioGRID) [PMID 25416956]; FBXO2 (BioGRID) [PMID 33961781]; GNPTG (BIND/IntAct/BioGRID) [PMID 16200072, 26385638, 28514442]; HNRNPU (IntAct/BioGRID) [PMID 30021884]; IGSF6 (IntAct/BioGRID) [PMID 28514442, 33961781]; LGALS1 (BioGRID) [PMID 33961781]; MAPK1 (IntAct/BioGRID) [PMID 21988832]; NDST4 (BioGRID) [PMID 33961781]; OC90 (BioGRID) [PMID 33961781]; PDYN (BioGRID) [PMID 26186194]; PICK1 (IntAct/BioGRID) [PMID 26186194, 28514442, 33961781]; PRR27 (BioGRID) [PMID 33961781]; PSMA1 (IntAct/BioGRID) [PMID 25416956].
GNPTAB interacts with PXYLP1 (IntAct/BioGRID) [PMID 28514442, 33961781]; RASSF7 (IntAct/BioGRID) [PMID 26186194, 28514442, 33961781]; REST (BioGRID) [PMID 27976729]; RETREG3 (IntAct/BioGRID) [PMID 26186194, 28514442, 33961781]; S1PR4 (BioGRID) [PMID 33961781]; SAP18 (IntAct/BioGRID) [PMID 30021884]; SGCZ (IntAct/BioGRID) [PMID 26186194, 28514442, 33961781]; SOX2 (BioGRID) [PMID 34732716]; SPPL2B (BioGRID) [PMID 33961781]; STAMBPL1 (IntAct/BioGRID) [PMID 25416956]; TGOLN2 (BioGRID) [PMID 35696571]; THOC2 (IntAct/BioGRID) [PMID 26496610]; TMEM106A (BioGRID) [PMID 33961781]; VIRMA (BioGRID) [PMID 29507755]; ZNF250 (IntAct/BioGRID) [PMID 25416956]; ZPLD1 (IntAct/BioGRID) [PMID 28514442, 33961781].